GPR12 (Homo sapiens): relations recorded in curated interaction databases

GPR12 interacts with ABCB8 (BioGRID) [PMID 33961781]; ABCC10 (BioGRID) [PMID 33961781]; ABCD1 (BioGRID) [PMID 33961781]; ABHD17A (BioGRID) [PMID 33961781]; ABHD17B (BioGRID) [PMID 33961781]; ACSL4 (BioGRID) [PMID 33961781]; ADIPOR1 (BioGRID) [PMID 33961781]; ALG10 (BioGRID) [PMID 33961781]; APOL2 (BioGRID) [PMID 33961781]; APP (BioGRID) [PMID 21832049]; ATL3 (BioGRID) [PMID 33961781]; ATP12A (BioGRID) [PMID 33961781]; ATP1A3 (BioGRID) [PMID 33961781]; ATP5MC1 (BioGRID) [PMID 33961781]; AUP1 (BioGRID) [PMID 33961781]; BTAF1 (BioGRID) [PMID 33961781]; CCDC115 (BioGRID) [PMID 33961781]; CDC6 (BioGRID) [PMID 33961781]; CDS1 (BioGRID) [PMID 33961781]; CDYL (BioGRID) [PMID 33961781]; CERS6 (BioGRID) [PMID 33961781]; CHPT1 (BioGRID) [PMID 33961781]; COX16 (BioGRID) [PMID 33961781]; CYBA (BioGRID) [PMID 33961781]; CYP2S1 (BioGRID) [PMID 33961781].
GPR12 interacts with DAAM1 (BioGRID) [PMID 33961781]; DEGS1 (BioGRID) [PMID 33961781]; DGAT1 (BioGRID) [PMID 33961781]; ECSIT (BioGRID) [PMID 33961781]; ELOVL4 (BioGRID) [PMID 33961781]; FAM241A (BioGRID) [PMID 33961781]; FITM2 (BioGRID) [PMID 33961781]; GJA1 (BioGRID) [PMID 33961781]; GPAT3 (BioGRID) [PMID 33961781]; GPR50 (BioGRID) [PMID 33961781]; GPR89A (BioGRID) [PMID 33961781]; GPR89B (BioGRID) [PMID 33961781]; LMBRD2 (BioGRID) [PMID 33961781]; LPCAT4 (BioGRID) [PMID 33961781]; MFSD4B (BioGRID) [PMID 33961781]; MFSD9 (BioGRID) [PMID 33961781]; MTFP1 (BioGRID) [PMID 33961781]; MTX1 (BioGRID) [PMID 33961781]; MTX3 (BioGRID) [PMID 33961781]; NDC1 (BioGRID) [PMID 33961781]; NDUFA3 (BioGRID) [PMID 33961781]; NDUFAF1 (BioGRID) [PMID 33961781]; NDUFB3 (BioGRID) [PMID 33961781]; ORAI1 (BioGRID) [PMID 33961781]; ORMDL1 (BioGRID) [PMID 33961781].
GPR12 interacts with PANX1 (BioGRID) [PMID 33961781]; PARL (BioGRID) [PMID 33961781]; PEX16 (BioGRID) [PMID 33961781]; PPP1CA (IntAct/BioGRID) [PMID 19389623]; PXMP2 (BioGRID) [PMID 33961781]; RAB9A (BioGRID) [PMID 33961781]; RBM14 (BioGRID) [PMID 33961781]; SC5D (BioGRID) [PMID 33961781]; SCAMP2 (BioGRID) [PMID 33961781]; SFXN5 (BioGRID) [PMID 33961781]; SLC16A13 (BioGRID) [PMID 33961781]; SLC19A2 (BioGRID) [PMID 33961781]; SLC20A1 (BioGRID) [PMID 33961781]; SLC25A14 (BioGRID) [PMID 33961781]; SLC25A16 (BioGRID) [PMID 33961781]; SLC25A17 (BioGRID) [PMID 33961781]; SLC25A28 (BioGRID) [PMID 33961781]; SLC29A1 (BioGRID) [PMID 33961781]; SLC2A12 (BioGRID) [PMID 33961781]; SLC30A5 (BioGRID) [PMID 33961781]; SLC35F6 (BioGRID) [PMID 33961781]; SLC35G2 (BioGRID) [PMID 33961781]; SLC5A3 (BioGRID) [PMID 33961781]; SLC5A6 (BioGRID) [PMID 33961781]; SLC7A2 (BioGRID) [PMID 33961781].
GPR12 interacts with SLC7A3 (BioGRID) [PMID 33961781]; SPG7 (BioGRID) [PMID 33961781]; SPPL3 (BioGRID) [PMID 33961781]; STARD3 (BioGRID) [PMID 33961781]; SURF1 (BioGRID) [PMID 33961781]; SYNGR3 (BioGRID) [PMID 33961781]; TAP1 (BioGRID) [PMID 33961781]; TAP2 (BioGRID) [PMID 33961781]; TFB2M (BioGRID) [PMID 33961781]; TLCD2 (BioGRID) [PMID 33961781]; TMEM161B (BioGRID) [PMID 33961781]; TMEM164 (BioGRID) [PMID 33961781]; TMEM242 (BioGRID) [PMID 33961781]; TTK (BioGRID) [PMID 33961781]; TUBA1C (BioGRID) [PMID 33961781]; TUBA4A (BioGRID) [PMID 33961781]; TUBB3 (BioGRID) [PMID 33961781]; UBXN8 (BioGRID) [PMID 33961781]; WDFY3 (BioGRID) [PMID 33961781].